GO term: regulation of mitochondrial membrane potential
Species: Bos taurus
Database: Gene Ontology annotations
Description: Any process that modulates the establishment or extent of the mitochondrial membrane potential, the electric potential existing across the mitochondrial membrane arising from charges in the membrane itself and from the charges present in the media on either side of the membrane.
Identifier: GO:0051881
Parent terms: is a regulation of membrane potential
Child terms with annotated genes: negative regulation of mitochondrial membrane potential (5); positive regulation of mitochondrial membrane potential (2); regulation of mitochondrial depolarization (6)
Aspect: biological process
Evidence codes: IEA electronic annotation; ISS sequence or structural similarity

Genes annotated directly (4):
- BAX (BCL2 associated X, apoptosis regulator): involved in, ISS
- SOD1 (superoxide dismutase 1): involved in, ISS
- BCL2 (BCL2 apoptosis regulator): involved in, ISS
- PRELID1 (PRELI domain containing 1): involved in, IEA; ISS

Genes annotated directly: involved in, IEA (13):
- BAK1 (BCL2 antagonist/killer 1)
- BCO2 (beta-carotene oxygenase 2)
- CCN6 (cellular communication network factor 6)
- MUL1 (mitochondrial E3 ubiquitin protein ligase 1)
- OPRD1 (opioid receptor delta 1)
- PARK7 (Parkinsonism associated deglycase)
- PID1 (phosphotyrosine interaction domain containing 1)
- PPA2 (inorganic pyrophosphatase 2)
- PRDX3 (peroxiredoxin 3)
- PYCR1 (pyrroline-5-carboxylate reductase 1)
- SLC4A11 (solute carrier family 4 member 11)
- STOX1 (storkhead box 1)
- UCP2 (uncoupling protein 2)

Further genes annotated to more specific terms (11):
- ALB (albumin)
- ARL6IP5 (ADP ribosylation factor like GTPase 6 interacting protein 5)
- IFI6 (interferon alpha inducible protein 6)
- LRRK2 (leucine rich repeat kinase 2)
- MFN1 (mitofusin 1)
- MLLT11 (MLLT11 transcription factor 7 cofactor)
- MYOC (myocilin)
- PIP5KL1 (phosphatidylinositol-4-phosphate 5-kinase like 1)
- RNF122 (ring finger protein 122)
- SRC (SRC proto-oncogene, non-receptor tyrosine kinase)
- VCP (valosin containing protein)
